Organism: Mus musculus
Source: Enrichr library ChEA 2022
Set type: target genes near binding peaks of a transcription factor in ChIP experiments
Resource: https://maayanlab.cloud/chea3/

Genes (870):
Aacs Abca12 Abca4 Abcb6 Abcb9 Abcc1 Abcc2 Abcc4 Abcc5 Abhd12 Abhd5 Abi1 Acacb Acap2 Aco2 Actl7b Acyp1 Adam23 Adamtsl4 Adat2 Adcy1 Adcy7 Adcy8 Add3 Adh7
Adk Ado Aga Agl Ahr Aip Ak5 Akap6 Akap7 Akt3 Aktip Aldh1a1 Aldh8a1 Alg10 Alox5ap Als2 Ampd3 Angel1 Angpt1 Ank3 Ankrd16 Ankrd44 Ankrd7 Anxa1 Aox1
Apip Apol6 Apool Appbp2 Appl2 Arap2 Areg Arfgap3 Arhgap18 Arhgap23 Arhgap5 Arhgdib Arrdc4 Dok1 Asb3 Asf1a Asgr1 Atf1 Atg16l2 Atg5 Atl2 Atp1b1 Atp8b4 Atrnl1 Auts2
Avpi1 Avpr1a Axin2 B3galnt2 B3gnt2 Bax Bbs5 Bbs9 Bcar3 Bcl2l14 Bcl6 Bet1 Bfsp2 Blvrb Bmp4 Bmp6 Bmp8a Bmper Bmpr1a Bri3bp Btbd3 Btc Btg1 Bud31 C1galt1
C6 Cachd1 Cacna1d Cacna1e Cacna2d1 Cacna2d3 Camk1d Cap2 Capn7 Casp6 Cat Catsper1 Cbr3 Ccdc90b Ccl1 Ccl8 Ccnt2 Cd164 Cd247 Cd302 Cd34 Cd3g Cd9 Cdadc1 Cdc34
Cdc42bpa Cdc42ep3 Cdh11 Cdh2 Cdh8 Cdh9 Cdk5rap2 Cdkn1a Cdkn2b Cdkn3 Cds2 Cebpb Cep170 Cep290 Cep68 Cep70 Ces1g Cgrrf1 Chic2 Chn2 Chordc1 Chpt1 Chrm3 Chst11 Chsy1
Cilp2 Cited2 Ckap2l Clasp1 Clcn1 Cldn3 Cldn4 Clec1a Cln5 Clstn1 Cltc Cntn1 Coil Col14a1 Col1a2 Col4a1 Col5a1 Colec10 Commd6 Coq7 Coro7 Cox6c Cpne8 Cpt1a Cr1l
Creg1 Creld1 Crem Crim1 Cryz Csmd3 Cst6 Cstb Cstf2t Ctnna1 Ctnnd1 Ctsb Ctso Cutc Cxcl5 Cyp1b1 Cyp39a1 Cyth3 Daam2 Dab2ip Daglb Dapk1 Dapp1 Dclk2 Dcn
Dctd Ddc Ddr2 Cr2 Dennd4c Dhx35 Dhx37 Dhx40 Dhx57 Diras2 Dlgap1 Dlx2 Dock5 Dppa4 Dpyd Dsc3 Dtwd1 Dtx4 Dusp1 Dusp4 Dynll2 Dynlrb2 E2f6 Ecd Ecm1
Ednrb Eea1 Eef1a2 Eeig1 Efna5 Efnb2 Efr3a Egln3 Ehf Eif3h Eif4e3 Enah Enc1 Enpp5 Entpd5 Ephb3 Ephx1 Epm2a Eps8l3 Erc2 Ercc4 Esd Esr1 Etaa1 Ets1
Ets2 Exoc6 Ext1 Eya1 Eya4 F3 Fam131b Fam135b Fam13c Fam43a Fancl Fat4 Fbf1 Fblim1 Fbxl3 Fbxo33 Fchsd2 Fdft1 Fetub Fgd3 Fgf10 Fgf23 Fgf7 Fgl2 Fjx1
Fkbpl Fmnl2 Fn1 Fnbp1 Fnta Foxa2 Foxd1 Foxp1 Foxq1 Frk Frmd6 Frmd8 Fscn1 Fshr Fth1 Fyn Fzd6 Fzd7 Gabarapl1 Gabrp Gadd45g Galk2 Galr1 Gas1 Gbe1
Gclc Gclm Gcnt1 Gdi2 Gdnf Gipc2 Gja1 Gli2 Glis3 Golim4 Golph3 Golph3l Gpc5 Gpc6 Gpr161 Gpr85 Gpt2 Grb10 Grb14 Gria2 Grid1 Grip2 Grk5 Grm1 Gsta3
Gsta4 Gstm1 Gstm2 Gstm3 Gstm4 Gzf1 Habp2 Hace1 Hapln1 Has2 Hbp1 Heca Herc3 Hes1 Hfe Hhex Hint3 Hipk2 Hmox1 Hs3st5 Hsd17b7 Htr7 Dap Idh1 Ifit3
Igf1 Igf2bp2 Igfbp3 Igfbp7 Ikbkg Il15 Il33 Il7 Inf2 Inhbb Insig2 Ipmk Ipo13 Ipo9 Irf2bp2 Irs1 Irs2 Itga8 Itgb2 Itpr2 Ivd Izumo1 Jag1 Kcna4 Kcnab1
Kcnf1 Kcnh3 Kcnh5 Kcnj2 Kcnv1 Kctd17 Kdelr2 Khdrbs3 Kif1b Kif26b Kif2a Kifap3 Klf12 Klf4 Klf5 Klf6 Klf9 Klhdc8a Klhl21 Kras Kremen1 Ktn1 L3mbtl3 Lactb Lama2
Lama4 Lamc1 Lamc2 Laptm4b Layn Lbh Lefty1 Lemd3 Lhfpl2 Lifr Lilrb4a Lmcd1 Lmf1 Lmna Lmo7 Lnx1 Lpl Lpp Lrba Lrch1 Lrig2 Lrp12 Lrp2 Lrp8 Lrrc49
Lrrc4c Lrrk1 Lypd6b Lyplal1 Lyve1 Macf1 Maf Maff Mafg Magi3 Magohb Mamdc2 Maml2 Man2a1 Maoa Map3k1 Map3k4 Map3k9 Map4k3 Mapk8 Marcks Mat2b Matn2 Mc3r Mcfd2
Mcm9 Mcoln2 Mdfic Mdm2 Megf9 Meis1 Mgmt Mgst2 Mid1 Mkrn2 Mlh3 Mlycd Mmadhc Mmd Mn1 Mpeg1 Mrc2 Mreg Mrpl13 Mrpl14 Mrpl33 Mrpl38 Mrps18a Mms19 Mtap
Mtdh Mtmr12 Muc20 Mycbp2 Myh9 Myo16 Nalcn Napb Nav1 Ncbp2 Ncoa7 Ndufb3 Nek7 Neto2 Neurod4 Nfyb Nhsl1 Nit2 Nos1ap Npepps Npnt Nqo1 Nr1d2 Nr2f2 Nrxn1
Nsd1 Nsmce2 Nts Nuak1 Nubpl Nudt13 Nup88 Oat Oit3 Ola1 Opa1 Opcml Oprm1 Osbpl8 Oscar Osgin1 Osmr Oxr1 P4ha1 Pacsin2 Pah Paip1 Pak6 Pam Pappa
Pard6g Pawr Pbx1 Pbx4 Pcdh20 Pcdh7 Pcdh9 Pclo Pctp Pdc Pdgfc Pdia4 Pdlim3 Pdzrn3 Peli2 Pex2 Pex5l Pfdn1 Pgap1 Pgd Phf3 Phlda1 Phospho1 Phtf2 Phyhipl
Pi15 Pi4k2a Pigk Pik3ca Pik3cb Pik3cd Pik3cg Pitpnm1 Pja2 Pkdcc Pla2g4a Pla2g6 Plac8l1 Plaur Plekha3 Plekhg6 Pln Plrg1 Plxdc2 Plxna2 Polq Polr2j Polr3k Pou2f1 Pou4f1
Ppard Ppif Ppm1d Ppm1h Ppp1r12a Ppp1r12b Ppp1r3a Ppp2r5a Ppp2r5e Ppp4r2 Prdx1 Prdx6 Prep Prex2 Prkaa1 Prkar2b Prkcd Pkd1 Prkg1 Prr13 Prrt1 Prrt3 Prrx1 Psmg1 Pspc1
Ptcd1 Ptgir Ptgr1 Ptgr2 Ptgs2 Ptp4a1 Ptprk Ptprm Pttg1ip Ptx3 Pygb Qpct Rab10 Rab24 Rab32 Rab3c Rab3gap1 Rabep1 Rabl2 Raf1 Rai14 Ralgps2 Ranbp6 Rasa4 Rasgrp3
Rasl11b Rassf6 Rassf8 Rbks RBMY1A1 Rcan2 Rev3l Rgma Rgmb Rgs10 Rgs4 Rhou Rnd3 Rnf115 Rnf139 Rnf141 Rnf216 Rock2 Rorb Rpl10a Rpl5 Rps12 Rps15a Rps6 Rspo2
Rtp4 Rxra S1pr3 Samd5 Sash1 Scamp1 Scel Scfd2 Scml4 Scpep1 Scyl1 Scyl3 Sdccag8 Sec24d Sec63 Sema3e Sema4a Sema6d Senp5 Serac1 Serpina12 Spic Serpinb9 Serpine1 Serpinf1
Sertad3 Setbp1 Sfrp2 Sgk1 Sh3bp5 Sh3rf2 Shisa2 Sim1 Sim2 Sipa1l2 Six4 Slc16a9 Slc1a4 Slc20a2 Slc22a12 Slc22a16 Slc22a23 Slc25a30 Slc30a1 Slc30a10 Slc30a4 Slc35e3 Slc39a10 Slc40a1 Slc41a2
Slc44a3 Slc48a1 Slc4a4 Slc67a2 Slc6a5 Slc7a11 Slmap Slpi Smad3 Smc5 Smndc1 Snrpd3 Snx1 Snx13 Snx22 Snx29 Snx4 Soat1 Socs3 Socs5 Sorbs2 Sorcs1 Sorcs3 Sox13 Sp3
Spata19 Spats2 Spcs3 Spp2 Spred1 Sqstm1 Sra1 Srp9 Srxn1 Sspn Ssr3 St3gal1 St3gal2 St3gal4 St7 St8sia4 Stard13 Stc2 Stim2 Strn Stxbp5l Styk1 Sub1 Sulf1 Sumo2
Sync Syne1 Synj2 Synpo2 Syt10 Taldo1 Tanc1 Tanc2 Tatdn3 Tax1bp1 Tbc1d14 Tbc1d23 Tbce Tbcel Tbl1xr1 Tbxas1 Tcf4 Tcf7l2 Tcfl5 Terf2 Tfpi Tgfb2 Tgif1 Tgm3 Tiam2
Tkt Tmc6 Tmc7 Tmeff1 Tmeff2 Tmem108 Tmem117 Tmem14a Tmem174 Tmem179 Tmem44 Tmem63a Tmem64 Tmprss6 Tmtc2 Tmtc3 Tmtc4 Tnc Tnfrsf11b Tnfrsf1a Tnrc6b Tom1 Tomm20 Lcp1 Tpd52l1
Tpm1 Tram2 Trib1 Trpm8 Tsc2 Tsen2 Tsku Tspan2 Tspan3 Ttc33 Ttc36 Ttc9 Ttll1 Ttll11 Tubb3 Tube1 Twf1 Twist1 Txlnb Txndc5 Txnrd1 Ubc Ube2v2 Ube2z Ube4a
Ubl3 Ubr5 Unc5b Usp20 Usp42 Uspl1 Utrn Vasn Vcan Vegfa Vegfc Vps13a Vps8 Vta1 Vwa5b2 Wasf1 Wdr81 Wdr91 Wdsub1 Wnt5a Yaf2 Yes1 Yipf5 Ypel5 Ywhag
Ywhaz Zbtb20 Zbtb48 Zbtb8a Zbtb8b Zc3h11a Zc3hav1 Zdhhc17 Zdhhc20 Zfand2b Zfat Zfpm2 Zmat4 Zmiz1 Znrf3 Zscan12 Zscan2 Zwint Zyx Zzef1

Gene list: NFE2L2 20460467 ChIP-Seq MEFs Mouse
Study: PMID:20460467
